positive regulation of oxidative stress-induced neuron intrinsic apoptotic signaling pathway
Homo sapiens, Gene Ontology annotations

Any process that activates or increases the frequency, rate or extent of oxidative stress-induced neuron intrinsic apoptotic signaling pathway.

Identifier: GO:1903378
Synonyms: positive regulation of neuron intrinsic apoptotic signaling pathway in response to oxidative stress; up regulation of neuron intrinsic apoptotic signaling pathway in response to oxidative stress; up-regulation of neuron intrinsic apoptotic signaling pathway in response to oxidative stress; upregulation of neuron intrinsic apoptotic signaling pathway in response to oxidative stress
Parent terms: is a positive regulation of neuron apoptotic process; is a positive regulation of oxidative stress-induced intrinsic apoptotic signaling pathway; is a regulation of oxidative stress-induced neuron intrinsic apoptotic signaling pathway
Regulates: positively regulates neuron intrinsic apoptotic signaling pathway in response to oxidative stress
Aspect: biological process
Evidence codes: IBA biological aspect of ancestor; IDA direct assay; IEA electronic annotation; IGI genetic interaction

Genes annotated directly (4):
- MMP2 (matrix metallopeptidase 2): involved in, IEA
- FBXW7 (F-box and WD repeat domain containing 7): involved in, IDA PMID:23858059; IBA; IEA
- MCL1 (MCL1 apoptosis regulator, BCL2 family member): involved in, IGI with UniProtKB:Q9WVS6 (occurs in primary neuron (sensu Teleostei); occurs in brain) PMID:23858059; IEA
- ADCY10 (adenylate cyclase 10): involved in, IEA
